Organism: Homo sapiens
Source: miEAA, NPInter mature

microRNAs (39):
- hsa-miR-600
- hsa-miR-424-3p
- hsa-miR-205-3p
- hsa-miR-378a-5p
- hsa-miR-497-3p
- hsa-miR-342-3p
- hsa-miR-1323
- hsa-miR-892b
- hsa-miR-1262
- hsa-miR-1255a
- hsa-miR-1255b-5p
- hsa-miR-449a
- hsa-miR-556-3p
- hsa-miR-149-3p
- hsa-miR-486-3p
- hsa-miR-3150a-3p
- hsa-miR-548o-3p
- hsa-miR-548f-3p
- hsa-miR-106b-3p
- hsa-miR-548t-5p
- hsa-miR-3127-5p
- hsa-miR-195-3p
- hsa-miR-4269
- hsa-miR-135a-5p
- hsa-miR-675-3p
- hsa-miR-30b-3p
- hsa-miR-148a-3p
- hsa-miR-1197
- hsa-miR-1324
- hsa-miR-15a-3p
- hsa-miR-449b-3p
- hsa-miR-16-1-3p
- hsa-miR-548a-3p
- hsa-miR-615-3p
- hsa-miR-553
- hsa-miR-634
- hsa-miR-548e-3p
- hsa-miR-15b-3p
- hsa-miR-92a-2-5p

microRNA set: RNPS1
